Organism: Mus musculus
Source: miEAA, GO Annotations indirect mature

microRNAs (2):
mmu-miR-149-5p mmu-miR-9-5p

microRNA set: polyribonucleotide 5'-hydroxyl-kinase activity (GO:0051736)
